Gene list: Learning Disabilities
Species: Homo sapiens
Database: Harmonizome dataset DisGeNET Gene-Disease Associations
Link: https://www.disgenet.org/browser/0/1/0/C0751265
Set type: disease
Association: gene-disease associations curated from genetic association studies
Measurement: genetic association by data aggregation from genome-wide association and other genetic association studies

Genes (99):
- FOXP2 (forkhead box P2)
- PTH (parathyroid hormone)
- TRH (thyrotropin releasing hormone)
- CTNND2 (catenin delta 2)
- TCF12 (transcription factor 12)
- NHS (NHS actin remodeling regulator)
- NF1 (neurofibromin 1)
- NLGN4X (neuroligin 4 X-linked)
- IQSEC2 (IQ motif and Sec7 domain ArfGEF 2)
- IQCB1 (IQ motif containing B1)
- CALM2 (calmodulin 2)
- INSR (insulin receptor)
- KL (klotho)
- PURA (purine rich element binding protein A)
- PICALM (phosphatidylinositol binding clathrin assembly protein)
- PHB2 (prohibitin 2)
- ADRA2C (adrenoceptor alpha 2C)
- CHP1 (calcineurin like EF-hand protein 1)
- PPL (periplakin)
- VCP (valosin containing protein)
- TSC1 (TSC complex subunit 1)
- TBL1XR1 (TBL1X/Y related 1)
- APP (amyloid beta precursor protein)
- ARSD (arylsulfatase D)
- PDE1B (phosphodiesterase 1B)
- SLC2A1 (solute carrier family 2 member 1)
- TWIST1 (twist family bHLH transcription factor 1)
- TRIP12 (thyroid hormone receptor interactor 12)
- PRKN (parkin RBR E3 ubiquitin protein ligase)
- DBH (dopamine beta-hydroxylase)
- IL1B (interleukin 1 beta)
- VEGFA (vascular endothelial growth factor A)
- CDH8 (cadherin 8)
- FMR1 (fragile X messenger ribonucleoprotein 1)
- DLG4 (discs large MAGUK scaffold protein 4)
- HADHB (hydroxyacyl-CoA dehydrogenase trifunctional multienzyme complex subunit beta)
- ALDH5A1 (aldehyde dehydrogenase 5 family member A1)
- MECP2 (methyl-CpG binding protein 2)
- APOD (apolipoprotein D)
- CALM1 (calmodulin 1)
- MAPK3 (mitogen-activated protein kinase 3)
- ELAVL4 (ELAV like RNA binding protein 4)
- DCDC2 (doublecortin domain containing 2)
- MEIS2 (Meis homeobox 2)
- TSC2 (TSC complex subunit 2)
- AP2S1 (adaptor related protein complex 2 subunit sigma 1)
- NSF (N-ethylmaleimide sensitive factor, vesicle fusing ATPase)
- ALX3 (ALX homeobox 3)
- LRFN2 (leucine rich repeat and fibronectin type III domain containing 2)
- CACNA1G (calcium voltage-gated channel subunit alpha1 G)
- ADRA2A (adrenoceptor alpha 2A)
- SLC16A2 (solute carrier family 16 member 2)
- RETN (resistin)
- MAPT (microtubule associated protein tau)
- DPP6 (dipeptidyl peptidase like 6)
- DYNC1H1 (dynein cytoplasmic 1 heavy chain 1)
- ACHE (acetylcholinesterase (Yt blood group))
- TLR4 (toll like receptor 4)
- HMOX1 (heme oxygenase 1)
- CITED2 (Cbp/p300 interacting transactivator with ED-rich tail 2)
- GRIK4 (glutamate ionotropic receptor kainate type subunit 4)
- ZIC1 (Zic family zinc finger 1)
- MICU1 (mitochondrial calcium uptake 1)
- YWHAE (tyrosine 3-monooxygenase/tryptophan 5-monooxygenase activation protein epsilon)
- COL1A1 (collagen type I alpha 1 chain)
- SLC17A6 (solute carrier family 17 member 6)
- HTR7 (5-hydroxytryptamine receptor 7)
- FIBP (FGF1 intracellular binding protein)
- SNAP91 (synaptosome associated protein 91)
- CAMKMT (calmodulin-lysine N-methyltransferase)
- GRIA1 (glutamate ionotropic receptor AMPA type subunit 1)
- HTR1A (5-hydroxytryptamine receptor 1A)
- DCTN3 (dynactin subunit 3)
- NIPBL (NIPBL cohesin loading factor)
- TRRAP (transformation/transcription domain associated protein)
- SYP (synaptophysin)
- RABL6 (RAB, member RAS oncogene family like 6)
- CALM3 (calmodulin 3)
- TBX1 (T-box transcription factor 1)
- CASR (calcium sensing receptor)
- DMD (dystrophin)
- RANGAP1 (Ran GTPase activating protein 1)
- PANK2 (pantothenate kinase 2)
- CC2D2A (coiled-coil and C2 domain containing 2A)
- IL1RN (interleukin 1 receptor antagonist)
- PTEN (phosphatase and tensin homolog)
- SIGMAR1 (sigma receptor chaperone 1)
- POR (cytochrome p450 oxidoreductase)
- BCL2 (BCL2 apoptosis regulator)
- NPAS3 (neuronal PAS domain protein 3)
- PSEN1 (presenilin 1)
- FSIP1 (fibrous sheath interacting protein 1)
- GYPA (glycophorin A (MNS blood group))
- SLC6A4 (solute carrier family 6 member 4)
- GPM6A (glycoprotein M6A)
- TH (tyrosine hydroxylase)
- SCO2 (synthesis of cytochrome C oxidase 2)
- PNOC (prepronociceptin)
- SLC17A7 (solute carrier family 17 member 7)
